GO term: tyrosyl-tRNA aminoacylation
Species: Candida tropicalis MYA-3404
Database: Gene Ontology annotations
Description: The process of coupling tyrosine to tyrosyl-tRNA, catalyzed by tyrosyl-tRNA synthetase. The tyrosyl-tRNA synthetase is a class-I synthetase. The activated amino acid is transferred to the 2'-OH group of a tyrosine-accetping tRNA. The 2'-O-aminoacyl-tRNA will ultimately migrate to the 3' position via transesterification.
Identifier: GO:0006437
Parent terms: is a tRNA aminoacylation for protein translation
Aspect: biological process
Evidence codes: IEA electronic annotation

Genes annotated directly (2):
- CTRG_02971 (tyrosine--tRNA ligase): acts upstream of or within, IEA
- TYS1 (tyrosine--tRNA ligase): acts upstream of or within, IEA
